# chemical compound accumulation: decreased (tetradecanoic acid)

Organism: Saccharomyces cerevisiae S288C
Source: Saccharomyces Genome Database phenotype annotations

Genes whose perturbation gives this phenotype (1):
- YPR147C (bifunctional triacylglycerol lipase/ester hydrolase): null, classical genetics PMID:29491250

Parent terms: is a chemical compound accumulation: decreased
